# prolactin receptor activity (GO:0004925)

Organism: Homo sapiens
Source: miEAA, GO Annotations indirect mature

microRNAs (53):
hsa-miR-4712-5p, hsa-miR-548e-3p, hsa-miR-548a-3p, hsa-miR-6872-3p, hsa-miR-211-5p, hsa-miR-4290, hsa-miR-1249-3p, hsa-miR-5582-3p, hsa-miR-548f-3p, hsa-miR-4719, hsa-miR-4279, hsa-miR-205-5p, hsa-miR-518c-5p, hsa-miR-218-5p, hsa-miR-6807-5p, hsa-miR-760, hsa-miR-6720-3p, hsa-miR-4685-3p, hsa-miR-554, hsa-miR-2277-3p, hsa-miR-4723-3p, hsa-miR-6769b-3p, hsa-miR-5585-3p, hsa-miR-5581-3p, hsa-miR-548ar-3p,
hsa-miR-4287, hsa-miR-5680, hsa-miR-4310, hsa-miR-181a-5p, hsa-miR-130b-5p, hsa-miR-3183, hsa-miR-548az-3p, hsa-miR-5579-5p, hsa-miR-7110-3p, hsa-miR-204-5p, hsa-miR-5701, hsa-miR-587, hsa-miR-6800-3p, hsa-miR-668-5p, hsa-miR-1181, hsa-miR-6832-3p, hsa-miR-6726-3p, hsa-miR-4496, hsa-miR-4787-3p, hsa-miR-3925-3p, hsa-miR-7157-5p, hsa-miR-584-5p, hsa-miR-770-5p, hsa-miR-6817-3p, hsa-miR-6873-3p,
hsa-miR-636, hsa-miR-548e-5p, hsa-miR-4753-3p
